GO term: regulation of NAD metabolic process
Species: Macaca mulatta
Database: Gene Ontology annotations
Description: Any process that modulates the frequency, rate or extent of NAD metabolic process.
Identifier: GO:1902688
Synonyms: regulation of NAD (oxidized) metabolic process; regulation of NAD (oxidized) metabolism; regulation of NAD metabolism; regulation of nicotinamide adenine dinucleotide metabolic process; regulation of nicotinamide adenine dinucleotide metabolism; regulation of oxidized NAD metabolic process
Parent terms: is a regulation of purine nucleotide metabolic process
Regulates: regulates NAD+ metabolic process
Aspect: biological process
Evidence codes: IEA electronic annotation

Genes annotated directly (1):
- MACROH2A1 (macroH2A.1 histone): involved in, IEA
